TG(22:1(13Z)/16:1(9Z)/20:2n6)
Homo sapiens, Harmonizome dataset HMDB Metabolites of Enzymes

Link: http://www.hmdb.ca/metabolites/HMDB51548
Set type: metabolite
Association: protein-metabolite associations by manual literature curation
Measurement: association by literature curation

Genes (34):
- CPT1A (carnitine palmitoyltransferase 1A)
- P4HB (prolyl 4-hydroxylase subunit beta)
- MGLL (monoglyceride lipase)
- MOGAT3 (monoacylglycerol O-acyltransferase 3)
- LIPF (lipase F, gastric type)
- CPT2 (carnitine palmitoyltransferase 2)
- PNLIP (pancreatic lipase)
- PNPLA4 (patatin like domain 4, phospholipase and triacylglycerol lipase)
- LIPE (lipase E, hormone sensitive type)
- MOGAT2 (monoacylglycerol O-acyltransferase 2)
- APOA5 (apolipoprotein A5)
- PLB1 (phospholipase B1)
- APOA1 (apolipoprotein A1)
- MOGAT1 (monoacylglycerol O-acyltransferase 1)
- APOB (apolipoprotein B)
- MTTP (microsomal triglyceride transfer protein)
- PNLIPRP1 (pancreatic lipase related protein 1)
- CPT1B (carnitine palmitoyltransferase 1B)
- DGAT2 (diacylglycerol O-acyltransferase 2)
- CETP (cholesteryl ester transfer protein)
- SLC27A1 (solute carrier family 27 member 1)
- APOC3 (apolipoprotein C3)
- LPL (lipoprotein lipase)
- LIPC (lipase C, hepatic type)
- APOE (apolipoprotein E)
- CD36 (CD36 molecule (CD36 blood group))
- DGAT1 (diacylglycerol O-acyltransferase 1)
- PNLIPRP2 (pancreatic lipase related protein 2 (gene/pseudogene))
- LIPA (lipase A, lysosomal acid type)
- CES1 (carboxylesterase 1)
- CEL (carboxyl ester lipase)
- PNPLA3 (patatin like domain 3, 1-acylglycerol-3-phosphate O-acyltransferase)
- LIPG (lipase G, endothelial type)
- APOA4 (apolipoprotein A4)
